Organism: Xenopus tropicalis
Source: Gene Ontology annotations
Aspect: biological process
Evidence codes: ISS sequence or structural similarity

Genes annotated directly (1):
- fbxo5 (F-box protein 5): acts upstream of or within, ISS

GO term: negative regulation of exit from meiosis
Any process that stops, prevents or reduces the frequency, rate or extent of exit from meiosis.
Identifier: GO:0106061
Parent terms: is a regulation of exit from meiosis; is a negative regulation of meiotic cell cycle phase transition
Regulates: negatively regulates exit from meiosis
